viable (part 10 of 28)
Candida albicans SC5314, Candida Genome Database phenotype annotations

The ability to grow under standard growth conditions. For S. cerevisiae, this means that visible colonies are formed from single cells on complete glucose medium (YPD) plates at 30 deg C under normal atmospheric conditions.

Identifier: APO:0000113
Parent terms: is a essentiality
Child terms with annotated genes: viable (caspofungin) (8); viable (L-lysine) (1); viable (fluconazole) (1); viable (adenine) (1)
Aspect: observable

Genes whose perturbation gives this phenotype, continued:
- TIF6: null, heterozygous diploid, large-scale survey PMID:17604452
- IFA14: null, homozygous diploid, systematic mutation set PMID:20543849; null, haploid, large-scale survey, synthetic complete medium (SDC), 30 deg PMID:30377286
- CAALFM_C108890CA (U2 snRNP complex subunit): null, haploid, large-scale survey, synthetic complete medium (SDC), 30 deg PMID:30377286
- CAALFM_C205330CA: null, homozygous diploid, systematic mutation set PMID:14663094; null, homozygous diploid, classical genetics PMID:31239372; null, haploid, large-scale survey, synthetic complete medium (SDC), 30 deg PMID:30377286
- CAALFM_C304370CA: null, heterozygous diploid, large-scale survey PMID:17604452
- CAALFM_CR09140CA: null, haploid, large-scale survey, synthetic complete medium (SDC), 30 deg PMID:30377286; null, heterozygous diploid, large-scale survey PMID:17604452; null, homozygous diploid, systematic mutation set PMID:20543849
- CAALFM_CR01810CA (uncharacterized protein): null, heterozygous diploid, large-scale survey PMID:17604452; null, haploid, large-scale survey, synthetic complete medium (SDC), 30 deg PMID:30377286
- RFX2: repressible, homozygous diploid, large-scale survey, under repressive conditions PMID:34764269; null, homozygous diploid, classical genetics PMID:19252121; null, haploid, large-scale survey, synthetic complete medium (SDC), 30 deg PMID:30377286; 2 more
- CAALFM_CR05980WA: null, heterozygous diploid, large-scale survey PMID:17604452; null, haploid, large-scale survey, synthetic complete medium (SDC), 30 deg PMID:30377286
- CAALFM_C102330CA: null, haploid, large-scale survey, synthetic complete medium (SDC), 30 deg PMID:30377286
- ERV1: null, heterozygous diploid, large-scale survey PMID:17604452
- CAALFM_C205480CA: null, haploid, large-scale survey, synthetic complete medium (SDC), 30 deg PMID:30377286
- CAALFM_C107820WA: null, haploid, large-scale survey, synthetic complete medium (SDC), 30 deg PMID:30377286
- GUK1: null, heterozygous diploid, large-scale survey PMID:17604452
- GST3: null, haploid, large-scale survey, synthetic complete medium (SDC), 30 deg PMID:30377286
- PGA48 (Pga48p): null, haploid, large-scale survey, synthetic complete medium (SDC), 30 deg PMID:30377286; repressible, homozygous diploid, large-scale survey, under repressive conditions PMID:34764269
- HGT7: null, heterozygous diploid, large-scale survey PMID:17604452; null, haploid, large-scale survey, synthetic complete medium (SDC), 30 deg PMID:30377286; null, homozygous diploid, classical genetics PMID:21414038
- AGP2: null, haploid, large-scale survey, synthetic complete medium (SDC), 30 deg PMID:30377286
- CAALFM_CR08330WA: null, haploid, large-scale survey, synthetic complete medium (SDC), 30 deg PMID:30377286
- CAALFM_C403680CA: null, haploid, large-scale survey, synthetic complete medium (SDC), 30 deg PMID:30377286; null, heterozygous diploid, large-scale survey PMID:17604452
- BUB2: null, heterozygous diploid, large-scale survey PMID:17604452; null, homozygous diploid, classical genetics PMID:16091036; null, haploid, large-scale survey, synthetic complete medium (SDC), 30 deg PMID:30377286
- CAALFM_CR10290CA: null, heterozygous diploid, large-scale survey PMID:17604452
- CAALFM_C101970WA: null, haploid, large-scale survey, synthetic complete medium (SDC), 30 deg PMID:30377286
- REP1: repressible, homozygous diploid, large-scale survey, under repressive conditions PMID:34764269; null, haploid, large-scale survey, synthetic complete medium (SDC), 30 deg PMID:30377286; null, homozygous diploid, classical genetics PMID:19527793
- KRE1 (Kre1p): null, haploid, large-scale survey, synthetic complete medium (SDC), 30 deg PMID:30377286
- NDE1: null, haploid, large-scale survey, synthetic complete medium (SDC), 30 deg PMID:30377286; repressible, heterozygous diploid, large-scale survey, one allele is deleted and the other is placed under repressible Tet promoter PMID:14507372; null, heterozygous diploid, large-scale survey PMID:17604452
- GIT4: null, haploid, large-scale survey, synthetic complete medium (SDC), 30 deg PMID:30377286; null, heterozygous diploid, large-scale survey PMID:17604452
- ASM3: null, heterozygous diploid, large-scale survey PMID:17604452; null, homozygous diploid, systematic mutation set PMID:20543849; null, haploid, large-scale survey, synthetic complete medium (SDC), 30 deg PMID:30377286
- MET7: null, heterozygous diploid, large-scale survey PMID:17604452
- MSS51: null, heterozygous diploid, large-scale survey PMID:17604452
- KIS1: repressible, homozygous diploid, large-scale survey, under repressive conditions PMID:34764269; null, haploid, large-scale survey, synthetic complete medium (SDC), 30 deg PMID:30377286; null, homozygous diploid, systematic mutation set PMID:20543849
- CAALFM_C301090WA: null, haploid, large-scale survey, synthetic complete medium (SDC), 30 deg PMID:30377286
- CAB3: null, haploid, large-scale survey, synthetic complete medium (SDC), 30 deg PMID:30377286
- CAALFM_CR05970CA: null, haploid, large-scale survey, synthetic complete medium (SDC), 30 deg PMID:30377286
- CAALFM_C201900CA: null, haploid, large-scale survey, synthetic complete medium (SDC), 30 deg PMID:30377286
- MTD1: null, heterozygous diploid, large-scale survey PMID:17604452
- CAALFM_C502320CA: null, haploid, large-scale survey, synthetic complete medium (SDC), 30 deg PMID:30377286; null, heterozygous diploid, large-scale survey PMID:17604452
- COQ6: null, heterozygous diploid, large-scale survey PMID:17604452
- CAALFM_C504720CA: null, heterozygous diploid, large-scale survey PMID:17604452
- CAALFM_C203760CA: null, homozygous diploid, systematic mutation set PMID:20543849; repressible, homozygous diploid, large-scale survey, under repressive conditions PMID:34764269; null, haploid, large-scale survey, synthetic complete medium (SDC), 30 deg PMID:30377286
- PHO15 (4-nitrophenylphosphatase): null, haploid, large-scale survey, synthetic complete medium (SDC), 30 deg PMID:30377286; null, homozygous diploid, systematic mutation set PMID:20543849; null, homozygous diploid, classical genetics PMID:19555456
- CAALFM_C110690WA: null, heterozygous diploid, large-scale survey PMID:17604452
- CAALFM_C112800WA: null, haploid, large-scale survey, synthetic complete medium (SDC), 30 deg PMID:30377286
- CAR1: null, homozygous diploid, classical genetics PMID:32788384; null, heterozygous diploid, large-scale survey PMID:17604452
- CAALFM_C103510CA (uncharacterized protein): null, haploid, large-scale survey, synthetic complete medium (SDC), 30 deg PMID:30377286
- CAALFM_C701440WA: null, haploid, large-scale survey, synthetic complete medium (SDC), 30 deg PMID:30377286
- SER33: null, heterozygous diploid, large-scale survey PMID:17604452
- FLC3: null, heterozygous diploid, large-scale survey PMID:17604452; null, haploid, large-scale survey, synthetic complete medium (SDC), 30 deg PMID:30377286
- TAF9: null, heterozygous diploid, large-scale survey PMID:17604452
- TCB1: null, haploid, large-scale survey, synthetic complete medium (SDC), 30 deg PMID:30377286; null, homozygous diploid, classical genetics PMID:36445092
- VPS34: null, homozygous diploid, classical genetics PMID:20140194; null, homozygous diploid, classical genetics PMID:11065354; repressible, homozygous diploid, large-scale survey, under repressive conditions PMID:34764269; 4 more
- CAALFM_C110510WA: null, haploid, large-scale survey, synthetic complete medium (SDC), 30 deg PMID:30377286
- CAALFM_C307590WA: null, haploid, large-scale survey, synthetic complete medium (SDC), 30 deg PMID:30377286
- PHO81: null, homozygous diploid, systematic mutation set PMID:20543849; null, haploid, large-scale survey, synthetic complete medium (SDC), 30 deg PMID:30377286; null, homozygous diploid, classical genetics PMID:20965180; 1 more
- CAALFM_C401290WA: null, haploid, large-scale survey, synthetic complete medium (SDC), 30 deg PMID:30377286; null, homozygous diploid, systematic mutation set PMID:14663094; null, homozygous diploid, systematic mutation set PMID:20543849; 1 more
- TRP2: null, haploid, large-scale survey, synthetic complete medium (SDC), 30 deg PMID:30377286; null, heterozygous diploid, large-scale survey PMID:17604452; null, homozygous diploid, systematic mutation set PMID:20543849
- ROM2: null, heterozygous diploid, large-scale survey PMID:17604452; null, haploid, large-scale survey, synthetic complete medium (SDC), 30 deg PMID:30377286
- CAALFM_C602580WA: null, haploid, large-scale survey, synthetic complete medium (SDC), 30 deg PMID:30377286
- PMT5: null, homozygous diploid, classical genetics PMID:15659169; null, heterozygous diploid, large-scale survey PMID:17604452; null, haploid, large-scale survey, synthetic complete medium (SDC), 30 deg PMID:30377286; 1 more
- CAP2: null, haploid, large-scale survey, synthetic complete medium (SDC), 30 deg PMID:30377286
- CAALFM_C403730CA: null, heterozygous diploid, large-scale survey PMID:17604452
- CAALFM_C500780CA: null, homozygous diploid, systematic mutation set PMID:14663094; null, haploid, large-scale survey, synthetic complete medium (SDC), 30 deg PMID:30377286
- CAALFM_C604150WA: null, haploid, large-scale survey, synthetic complete medium (SDC), 30 deg PMID:30377286
- GIM5: repressible, homozygous diploid, large-scale survey, under repressive conditions PMID:34764269; null, haploid, large-scale survey, synthetic complete medium (SDC), 30 deg PMID:30377286
- CAALFM_C702360WA (uncharacterized protein): null, haploid, large-scale survey, synthetic complete medium (SDC), 30 deg PMID:30377286
- ESC4: null, heterozygous diploid, classical genetics, heterozygous deletion or transposon insertion PMID:12773383; null, haploid, large-scale survey, synthetic complete medium (SDC), 30 deg PMID:30377286; null, homozygous diploid, systematic mutation set PMID:20543849; 1 more
- CAALFM_C106250WA: null, homozygous diploid, systematic mutation set PMID:14663094; null, homozygous diploid, systematic mutation set PMID:20543849
- CAALFM_C304720CA: null, heterozygous diploid, large-scale survey PMID:17604452; null, haploid, large-scale survey, synthetic complete medium (SDC), 30 deg PMID:30377286
- C1_04850C_A: null, haploid, large-scale survey, synthetic complete medium (SDC), 30 deg PMID:30377286
- RCK2: null, haploid, large-scale survey, synthetic complete medium (SDC), 30 deg PMID:30377286; repressible, homozygous diploid, large-scale survey, under repressive conditions PMID:34764269; null, homozygous diploid, classical genetics PMID:18625027
- ELM1: repressible, homozygous diploid, large-scale survey, under repressive conditions PMID:34764269
- CAALFM_C207370WA: null, haploid, large-scale survey, synthetic complete medium (SDC), 30 deg PMID:30377286
- CIS301: null, haploid, large-scale survey, synthetic complete medium (SDC), 30 deg PMID:30377286; null, homozygous diploid, systematic mutation set PMID:20543849; repressible, homozygous diploid, large-scale survey, under repressive conditions PMID:34764269
- CAALFM_C113390WA: null, haploid, large-scale survey, synthetic complete medium (SDC), 30 deg PMID:30377286
- CAALFM_C208460CA: null, haploid, large-scale survey, synthetic complete medium (SDC), 30 deg PMID:30377286
- CAALFM_C200740CA (uncharacterized protein): null, heterozygous diploid, large-scale survey PMID:17604452; null, haploid, large-scale survey, synthetic complete medium (SDC), 30 deg PMID:30377286
- CCT8: null, heterozygous diploid, large-scale survey PMID:17604452; null, heterozygous diploid, classical genetics PMID:9846730; overexpression, unknown ploidy, classical genetics PMID:9846730
- RAM1: null, heterozygous diploid, large-scale survey PMID:17604452; null, haploid, large-scale survey, synthetic complete medium (SDC), 30 deg PMID:30377286; repressible, homozygous diploid, large-scale survey, under repressive conditions PMID:34764269
- UGA3: null, haploid, large-scale survey, synthetic complete medium (SDC), 30 deg PMID:30377286; repressible, homozygous diploid, large-scale survey, under repressive conditions PMID:34764269; null, homozygous diploid, systematic mutation set PMID:15964282
- CAALFM_C700630CA: null, heterozygous diploid, large-scale survey PMID:17604452; null, haploid, large-scale survey, synthetic complete medium (SDC), 30 deg PMID:30377286
- CAALFM_CR06030CA: null, heterozygous diploid, large-scale survey PMID:17604452; null, haploid, large-scale survey, synthetic complete medium (SDC), 30 deg PMID:30377286
- RPN13: null, haploid, large-scale survey, synthetic complete medium (SDC), 30 deg PMID:30377286
- RPS25B: repressible, homozygous diploid, large-scale survey, under repressive conditions PMID:34764269
- CAALFM_C207790CA: null, haploid, large-scale survey, synthetic complete medium (SDC), 30 deg PMID:30377286
- FGR46: null, haploid, large-scale survey, synthetic complete medium (SDC), 30 deg PMID:30377286
- STV1: null, homozygous diploid, classical genetics PMID:23316054; repressible, homozygous diploid, large-scale survey, under repressive conditions PMID:34764269; null, haploid, large-scale survey, synthetic complete medium (SDC), 30 deg PMID:30377286; 1 more
- CAALFM_C114190CA: null, homozygous diploid, systematic mutation set PMID:20141603; null, haploid, large-scale survey, synthetic complete medium (SDC), 30 deg PMID:30377286; null, heterozygous diploid, large-scale survey PMID:17604452
- CAALFM_C401830CA (uncharacterized protein): null, haploid, large-scale survey, synthetic complete medium (SDC), 30 deg PMID:30377286
- CAALFM_C703160WA: null, haploid, large-scale survey, synthetic complete medium (SDC), 30 deg PMID:30377286
- GOR1: null, heterozygous diploid, large-scale survey PMID:17604452; null, haploid, large-scale survey, synthetic complete medium (SDC), 30 deg PMID:30377286
- ADE2: null, heterozygous diploid, classical genetics PMID:16043373; null, heterozygous diploid, classical genetics PMID:11254618; null, homozygous diploid, classical genetics PMID:8349105; 7 more
- RPC53: null, heterozygous diploid, large-scale survey PMID:17604452
- SWE1: repressible, homozygous diploid, large-scale survey, under repressive conditions PMID:34764269; null, haploid, large-scale survey, synthetic complete medium (SDC), 30 deg PMID:30377286; null, homozygous diploid, classical genetics PMID:38949302; 2 more
- CAALFM_C700160CA: null, homozygous diploid, classical genetics PMID:21414038; null, heterozygous diploid, large-scale survey PMID:17604452; null, haploid, large-scale survey, synthetic complete medium (SDC), 30 deg PMID:30377286
- CAALFM_CR08200CA: null, haploid, large-scale survey, synthetic complete medium (SDC), 30 deg PMID:30377286; null, heterozygous diploid, large-scale survey PMID:17604452
- RUB1: null, heterozygous diploid, large-scale survey PMID:17604452; null, haploid, large-scale survey, synthetic complete medium (SDC), 30 deg PMID:30377286; null, homozygous diploid, classical genetics PMID:22080453
- CAALFM_C206030WA: null, homozygous diploid, systematic mutation set PMID:14663094; null, haploid, large-scale survey, synthetic complete medium (SDC), 30 deg PMID:30377286
- NAG4: null, homozygous diploid, classical genetics PMID:12076781; null, haploid, large-scale survey, synthetic complete medium (SDC), 30 deg PMID:30377286; null, homozygous diploid, classical genetics PMID:12589826; 1 more
- MSS4: repressible, heterozygous diploid, classical genetics, repressive conditions, doxycycline PMID:22891265
- STE4: null, heterozygous diploid, classical genetics PMID:18658257; null, haploid, large-scale survey, synthetic complete medium (SDC), 30 deg PMID:30377286; overexpression, heterozygous diploid, classical genetics PMID:18658257; 1 more
- CAALFM_C300160CA: null, haploid, large-scale survey, synthetic complete medium (SDC), 30 deg PMID:30377286
- CAALFM_C105480CA: null, haploid, large-scale survey, synthetic complete medium (SDC), 30 deg PMID:30377286
- CEK1: null, homozygous diploid, classical genetics PMID:9596738; null, haploid, large-scale survey, synthetic complete medium (SDC), 30 deg PMID:30377286; null, homozygous diploid, systematic mutation set PMID:20543849; 3 more
- CAALFM_CR04270CA: null, haploid, large-scale survey, synthetic complete medium (SDC), 30 deg PMID:30377286
- CAALFM_C306540CA: null, haploid, large-scale survey, synthetic complete medium (SDC), 30 deg PMID:30377286
- CAALFM_C112170CA: null, haploid, large-scale survey, synthetic complete medium (SDC), 30 deg PMID:30377286; null, homozygous diploid, systematic mutation set PMID:20543849
- GCY1: null, haploid, large-scale survey, synthetic complete medium (SDC), 30 deg PMID:30377286; null, heterozygous diploid, large-scale survey PMID:17604452
- CAALFM_C108080CA: null, haploid, large-scale survey, synthetic complete medium (SDC), 30 deg PMID:30377286
- BUD14: null, homozygous diploid, classical genetics PMID:20402797; null, heterozygous diploid, large-scale survey PMID:17604452; null, haploid, large-scale survey, synthetic complete medium (SDC), 30 deg PMID:30377286
- CAALFM_CR00270CA: null, haploid, large-scale survey, synthetic complete medium (SDC), 30 deg PMID:30377286
- IPL1: null, heterozygous diploid, large-scale survey PMID:17604452
- PSA2: null, haploid, large-scale survey, synthetic complete medium (SDC), 30 deg PMID:30377286; null, heterozygous diploid, large-scale survey PMID:17604452
- CAALFM_C404500CA: null, haploid, large-scale survey, synthetic complete medium (SDC), 30 deg PMID:30377286
- GWT1: null, heterozygous diploid, large-scale survey PMID:17604452
- CWH41: null, homozygous diploid, classical genetics PMID:17933909; null, haploid, large-scale survey, synthetic complete medium (SDC), 30 deg PMID:30377286
- CAALFM_C601340CA: null, haploid, large-scale survey, synthetic complete medium (SDC), 30 deg PMID:30377286
- CAALFM_C107440WA: null, haploid, large-scale survey, synthetic complete medium (SDC), 30 deg PMID:30377286
- CAALFM_C400700CA: null, haploid, large-scale survey, synthetic complete medium (SDC), 30 deg PMID:30377286; null, heterozygous diploid, large-scale survey PMID:17604452
- ARG1 (argininosuccinate synthase): null, heterozygous diploid, large-scale survey PMID:17604452; null, haploid, large-scale survey, synthetic complete medium (SDC), 30 deg PMID:30377286; unspecified, unknown ploidy, classical genetics PMID:6358187
- CAALFM_C700130WA: null, haploid, large-scale survey, synthetic complete medium (SDC), 30 deg PMID:30377286
- PST1: null, haploid, large-scale survey, synthetic complete medium (SDC), 30 deg PMID:30377286; null, heterozygous diploid, large-scale survey PMID:17604452; null, homozygous diploid, classical genetics PMID:33468576
- CAALFM_C701350CA: null, heterozygous diploid, large-scale survey PMID:17604452
- CAALFM_C101360CA: null, heterozygous diploid, large-scale survey PMID:17604452; null, haploid, large-scale survey, synthetic complete medium (SDC), 30 deg PMID:30377286
- CAALFM_C406840WA: null, haploid, large-scale survey, synthetic complete medium (SDC), 30 deg PMID:30377286; null, homozygous diploid, systematic mutation set PMID:14663094
- MUB1: null, heterozygous diploid, large-scale survey PMID:17604452; null, haploid, large-scale survey, synthetic complete medium (SDC), 30 deg PMID:30377286; null, homozygous diploid, systematic mutation set PMID:14663094
- CAALFM_C104780CA: null, homozygous diploid, systematic mutation set PMID:20543849; null, heterozygous diploid, large-scale survey PMID:17604452; null, haploid, large-scale survey, synthetic complete medium (SDC), 30 deg PMID:30377286
- ISW2: null, homozygous diploid, systematic mutation set PMID:14663094; null, haploid, large-scale survey, synthetic complete medium (SDC), 30 deg PMID:30377286; repressible, homozygous diploid, large-scale survey, under repressive conditions PMID:34764269; 1 more
- FYV5: repressible, homozygous diploid, large-scale survey, under repressive conditions PMID:34764269
- MIF2: null, heterozygous diploid, large-scale survey PMID:17604452
- SKN1 (Skn1p): null, haploid, large-scale survey, synthetic complete medium (SDC), 30 deg PMID:30377286; repressible, heterozygous diploid, large-scale survey, one allele is deleted and the other is placed under repressible Tet promoter PMID:14507372; null, homozygous diploid, classical genetics PMID:39636210; 1 more
- C4_03870C_A: null, haploid, large-scale survey, synthetic complete medium (SDC), 30 deg PMID:30377286
- CAALFM_C400500WA: null, haploid, large-scale survey, synthetic complete medium (SDC), 30 deg PMID:30377286
- NUO2: null, haploid, large-scale survey, synthetic complete medium (SDC), 30 deg PMID:30377286; null, heterozygous diploid, large-scale survey PMID:17604452; null, homozygous diploid, systematic mutation set PMID:20543849
- PGA10: null, homozygous diploid, classical genetics PMID:15306022; null, homozygous diploid, classical genetics PMID:17042757; null, homozygous diploid, classical genetics PMID:17873081; 3 more
- RAT1: null, heterozygous diploid, large-scale survey PMID:17604452
- CAALFM_CR04770CA: null, haploid, large-scale survey, synthetic complete medium (SDC), 30 deg PMID:30377286
- MTS1: null, homozygous diploid, classical genetics PMID:20019081; null, haploid, large-scale survey, synthetic complete medium (SDC), 30 deg PMID:30377286; null, homozygous diploid, systematic mutation set PMID:20543849; 1 more
- SDH4: null, haploid, large-scale survey, synthetic complete medium (SDC), 30 deg PMID:30377286; repressible, homozygous diploid, large-scale survey, under repressive conditions PMID:34764269
- MCD4: null, heterozygous diploid, large-scale survey PMID:17604452
- RPC31: null, heterozygous diploid, large-scale survey PMID:17604452
- YOX1: null, haploid, large-scale survey, synthetic complete medium (SDC), 30 deg PMID:30377286; null, homozygous diploid, systematic mutation set PMID:20543849
- CAALFM_C702120CA: null, haploid, large-scale survey, synthetic complete medium (SDC), 30 deg PMID:30377286
- CAALFM_C300990CA: null, haploid, large-scale survey, synthetic complete medium (SDC), 30 deg PMID:30377286
- CAALFM_C207580WA: null, homozygous diploid, classical genetics PMID:23417561; null, haploid, large-scale survey, synthetic complete medium (SDC), 30 deg PMID:30377286
- SSC1: null, heterozygous diploid, large-scale survey PMID:17604452
- CAALFM_C108040WA (uncharacterized protein): null, haploid, large-scale survey, synthetic complete medium (SDC), 30 deg PMID:30377286
- NUS1: null, heterozygous diploid, large-scale survey PMID:17604452
- MED8 (Med8p): null, heterozygous diploid, large-scale survey PMID:17604452; null, homozygous diploid, systematic mutation set PMID:14663094
- CAALFM_C402520CA: null, haploid, large-scale survey, synthetic complete medium (SDC), 30 deg PMID:30377286; null, heterozygous diploid, large-scale survey PMID:17604452
- CAALFM_C207800WA: null, haploid, large-scale survey, synthetic complete medium (SDC), 30 deg PMID:30377286
- PRB1: null, haploid, large-scale survey, synthetic complete medium (SDC), 30 deg PMID:30377286; null, heterozygous diploid, classical genetics, no apparent phenotype PMID:12455710; null, homozygous diploid, classical genetics, no apparent phenotype PMID:12455710; 1 more
- CAALFM_C505440CA: null, haploid, large-scale survey, synthetic complete medium (SDC), 30 deg PMID:30377286
- ECM29: null, heterozygous diploid, classical genetics, heterozygous transposon insertion PMID:12773383; null, haploid, large-scale survey, synthetic complete medium (SDC), 30 deg PMID:30377286; null, heterozygous diploid, large-scale survey PMID:17604452
- RTT101: null, homozygous diploid, classical genetics PMID:26438292; null, heterozygous diploid, large-scale survey PMID:17604452; null, haploid, large-scale survey, synthetic complete medium (SDC), 30 deg PMID:30377286
- RCH1: null, haploid, large-scale survey, synthetic complete medium (SDC), 30 deg PMID:30377286; null, homozygous diploid, classical genetics PMID:22530691; null, heterozygous diploid, large-scale survey PMID:17604452
- CAALFM_C202050CA: null, haploid, large-scale survey, synthetic complete medium (SDC), 30 deg PMID:30377286
- CAALFM_C205770WA: null, haploid, large-scale survey, synthetic complete medium (SDC), 30 deg PMID:30377286; null, homozygous diploid, classical genetics PMID:22073120
- CAALFM_C306760WA: null, heterozygous diploid, large-scale survey PMID:17604452
- CAALFM_C307580WA: null, haploid, large-scale survey, synthetic complete medium (SDC), 30 deg PMID:30377286
- RPN9: repressible, homozygous diploid, large-scale survey, under repressive conditions PMID:34764269
- CAALFM_C503730WA: null, haploid, large-scale survey, synthetic complete medium (SDC), 30 deg PMID:30377286
- CTK1: repressible, homozygous diploid, large-scale survey, under repressive conditions PMID:34764269; null, homozygous diploid, classical genetics, viable but extremely slow growing PMID:42013161; null, heterozygous diploid, large-scale survey PMID:17604452
- SPL1: null, heterozygous diploid, large-scale survey PMID:17604452
- CAALFM_C602450WA: null, haploid, large-scale survey, synthetic complete medium (SDC), 30 deg PMID:30377286
- ZRT3: null, haploid, large-scale survey, synthetic complete medium (SDC), 30 deg PMID:30377286
- CAALFM_C307170CA: null, heterozygous diploid, large-scale survey PMID:17604452
- CAALFM_CR01560WA: null, haploid, large-scale survey, synthetic complete medium (SDC), 30 deg PMID:30377286
- CAALFM_C203410WA: null, haploid, large-scale survey, synthetic complete medium (SDC), 30 deg PMID:30377286; null, heterozygous diploid, large-scale survey PMID:17604452
- TIM44 (protein translocase subunit): null, heterozygous diploid, large-scale survey PMID:17604452
- TIM50: null, heterozygous diploid, large-scale survey PMID:17604452
- SAM2: null, heterozygous diploid, large-scale survey PMID:17604452
- CAALFM_C206260WA: null, haploid, large-scale survey, synthetic complete medium (SDC), 30 deg PMID:30377286
- PEA2: null, haploid, large-scale survey, synthetic complete medium (SDC), 30 deg PMID:30377286
- OLE2 (Ole2p): null, haploid, large-scale survey, synthetic complete medium (SDC), 30 deg PMID:30377286; null, heterozygous diploid, large-scale survey PMID:17604452; null, homozygous diploid, classical genetics PMID:15184585; 1 more
- FES1: null, heterozygous diploid, large-scale survey PMID:17604452; null, haploid, large-scale survey, synthetic complete medium (SDC), 30 deg PMID:30377286
- CAALFM_C701950WA: null, homozygous diploid, systematic mutation set PMID:20543849; null, haploid, large-scale survey, synthetic complete medium (SDC), 30 deg PMID:30377286
- CEM1: null, haploid, large-scale survey, synthetic complete medium (SDC), 30 deg PMID:30377286; null, heterozygous diploid, large-scale survey PMID:17604452
- HBR3: null, heterozygous diploid, large-scale survey PMID:17604452; null, heterozygous diploid, classical genetics PMID:16607011
- CAALFM_C305510WA: null, haploid, large-scale survey, synthetic complete medium (SDC), 30 deg PMID:30377286; null, heterozygous diploid, large-scale survey PMID:17604452
- APM4 (Apm4p): null, homozygous diploid, classical genetics PMID:24460703; null, heterozygous diploid, large-scale survey PMID:17604452; null, haploid, large-scale survey, synthetic complete medium (SDC), 30 deg PMID:30377286
- YKU80: null, haploid, large-scale survey, synthetic complete medium (SDC), 30 deg PMID:30377286; null, homozygous diploid, classical genetics PMID:17965250
- CAALFM_C302770CA: null, haploid, large-scale survey, synthetic complete medium (SDC), 30 deg PMID:30377286; null, homozygous diploid, systematic mutation set PMID:20543849
- CPD2: null, homozygous diploid, classical genetics PMID:36055797; null, haploid, large-scale survey, synthetic complete medium (SDC), 30 deg PMID:30377286
- PRP24: null, heterozygous diploid, large-scale survey PMID:17604452
- CAALFM_C303510CA: null, heterozygous diploid, large-scale survey PMID:17604452; null, haploid, large-scale survey, synthetic complete medium (SDC), 30 deg PMID:30377286
- FGR13: null, haploid, large-scale survey, synthetic complete medium (SDC), 30 deg PMID:30377286; null, heterozygous diploid, classical genetics, heterozygous deletion or transposon insertion PMID:12773383
- MNN47: null, haploid, large-scale survey, synthetic complete medium (SDC), 30 deg PMID:30377286; null, heterozygous diploid, large-scale survey PMID:17604452; null, homozygous diploid, systematic mutation set PMID:20543849
- ESA1: null, heterozygous diploid, large-scale survey PMID:17604452; null, homozygous diploid, classical genetics PMID:23355007
- CAALFM_C204870CA: repressible, homozygous diploid, large-scale survey, under repressive conditions PMID:34764269
- CAALFM_C604110WA: null, haploid, large-scale survey, synthetic complete medium (SDC), 30 deg PMID:30377286
- PPG1: null, homozygous diploid, classical genetics PMID:25326520; null, heterozygous diploid, classical genetics PMID:18708562; null, heterozygous diploid, large-scale survey PMID:17604452; 2 more
- HGT12: null, homozygous diploid, systematic mutation set PMID:20543849; null, heterozygous diploid, classical genetics PMID:16084700; null, homozygous diploid, classical genetics PMID:16084700; 2 more
- CAALFM_CR02380CA: null, haploid, large-scale survey, synthetic complete medium (SDC), 30 deg PMID:30377286
- HSP31: null, haploid, large-scale survey, synthetic complete medium (SDC), 30 deg PMID:30377286
- CAALFM_C304740CA: null, haploid, large-scale survey, synthetic complete medium (SDC), 30 deg PMID:30377286; null, heterozygous diploid, large-scale survey PMID:17604452
- RCL1: null, heterozygous diploid, classical genetics PMID:16607011; null, heterozygous diploid, large-scale survey PMID:17604452
- UGA6: null, haploid, large-scale survey, synthetic complete medium (SDC), 30 deg PMID:30377286
- YPD1: null, heterozygous diploid, large-scale survey PMID:17604452; null, homozygous diploid, classical genetics PMID:24489039
- CAALFM_CR05680CA: null, haploid, large-scale survey, synthetic complete medium (SDC), 30 deg PMID:30377286
- CAALFM_CR06690CA: null, haploid, large-scale survey, synthetic complete medium (SDC), 30 deg PMID:30377286
- PRD1: null, heterozygous diploid, large-scale survey PMID:17604452; null, haploid, large-scale survey, synthetic complete medium (SDC), 30 deg PMID:30377286; repressible, homozygous diploid, large-scale survey, under repressive conditions PMID:34764269
- CAALFM_CR03000CA: null, haploid, large-scale survey, synthetic complete medium (SDC), 30 deg PMID:30377286
- CAALFM_C109470CA: null, haploid, large-scale survey, synthetic complete medium (SDC), 30 deg PMID:30377286; null, heterozygous diploid, large-scale survey PMID:17604452
